Gene-disease associations from all sources, text mining included, DisGeNET
Organism: Homo sapiens

Hb E beta-thalassemia: HBA1, HBA2, AHSP
Hb-SD: IL2, IL4, TGFB1
Hdl Deficiency, Type 2: ABCA1, AMBP, LCAT
Head and Neck Basaloid Carcinoma: CCND1
Head deformity: PPT1
Head--Tumors: NECTIN1, SMN1, SMN2
Headache Disorders, Primary: TRPV3
Headache in children: MTHFR
Headache recurrent: CX3CR1, VEGFA
Headache, Intractable: IGF1, PTPRF, SST
Hearing Loss, Bilateral: SLC26A4, GJB2, MIA2, RAB40AL
Hearing Loss, Sudden: MTHFR
Hearing Loss, Unilateral: COX8A, GJB2, SLC26A4
Hearing complaints (excluding H84-86): HINT1
Hearing impaired children: GJB2, SLC26A4, FCGR1A, WFS1
Hearing loss associated with syndrome: GJB2
Hearing loss begins with loss of high frequencies: ACTG1
Hearing loss, sensorineural (high frequency): DSPP, KCNQ4, GJB3
Hearing problem: TTPA, NIPBL, SRRM4
Heart Block, Nonprogressive: SCN5A
Heart Rupture, Post-Infarction: PLAU
Heart Valve Prolapse: GALNT1, HTR2B, TNF
Heart defect (in some patients): ACTG1
Heart defect, tongue hamartoma and polysyndactyly: WDPCP
Heart failure NYHA class II: CCS
Heart valve stenosis: TNFRSF1B
Heart-hand syndrome, Slovenian type: LMNA
Heartwater Disease: MPO, MASP1, TRBV20OR9-2, MOAP1
Heat Stress Disorders: HSPA1A, ACADVL, IL6
Heavier Menses: DNMT1
Heavy Chain Deposition Disease: IGK
Heavy Metal Poisoning, Nervous System: IL16
Heavy proteinuria: COQ2, PDSS2
Hecht syndrome (disorder): MYH8, FBN2, TNNI2, ECEL1, MYHAS
Heinz Body Anemias: HBA1, HBA2, HBB
Heliotrope rash: ACR, MORC3
Hemangioma of choroid: GNAQ, KRIT1, PDCD10, CCM2
Hemangioma of retina: VHL, MMP1, MMP3, VEGFA
Hemangioma of spleen: FOLH1, HMGA1, TBL1XR1
Hemangioma of the lip: GNA14
